Organism: Sus scrofa
Source: Gene Ontology annotations
Aspect: biological process
Evidence codes: IEA electronic annotation

Genes annotated directly: involved in, IEA (6):
SETX, BCLAF1, JUN, TWIST1, FOSL1, MITF

Further genes annotated to more specific terms (32):
F1S1P4, GTF2A1, MED1, MED12, MED13, MED14, MED16, MED17, MED18, MED24, MED30, MED4, NFKB1, NFKBIA, PAXIP1, PIAS1, POU5F1, SRF, SUB1, TAF10, TAF11, TAF12, TAF13, TAF2, TAF3,
TAF4, TAF4B, TAF5, TAF7, TAF8, TAF9, ZNHIT1

GO term: positive regulation of DNA-templated transcription initiation
Any process that activates or increases the frequency, rate or extent of DNA-templated transcription initiation.
Identifier: GO:2000144
Synonyms: positive regulation of DNA-dependent transcription, initiation; positive regulation of DNA-templated transcription, initiation; positive regulation of initiation of DNA-dependent transcription; positive regulation of transcription initiation, DNA-dependent
Parent terms: is a positive regulation of DNA-templated transcription; is a regulation of DNA-templated transcription initiation
Regulates: positively regulates DNA-templated transcription initiation
Child terms with annotated genes: positive regulation of transcription initiation by RNA polymerase II (32)
